Gene list: TG(22:4(7Z,10Z,13Z,16Z)/18:1(9Z)/22:4(7Z,10Z,13Z,16Z))
Species: Homo sapiens
Database: Harmonizome dataset HMDB Metabolites of Enzymes
Link: http://www.hmdb.ca/metabolites/HMDB54730
Set type: metabolite
Association: protein-metabolite associations by manual literature curation
Measurement: association by literature curation

Genes (34):
- APOA1 (apolipoprotein A1)
- APOA4 (apolipoprotein A4)
- APOA5 (apolipoprotein A5)
- APOB (apolipoprotein B)
- APOC3 (apolipoprotein C3)
- APOE (apolipoprotein E)
- CD36 (CD36 molecule (CD36 blood group))
- CEL (carboxyl ester lipase)
- CES1 (carboxylesterase 1)
- CETP (cholesteryl ester transfer protein)
- CPT1A (carnitine palmitoyltransferase 1A)
- CPT1B (carnitine palmitoyltransferase 1B)
- CPT2 (carnitine palmitoyltransferase 2)
- DGAT1 (diacylglycerol O-acyltransferase 1)
- DGAT2 (diacylglycerol O-acyltransferase 2)
- LIPA (lipase A, lysosomal acid type)
- LIPC (lipase C, hepatic type)
- LIPE (lipase E, hormone sensitive type)
- LIPF (lipase F, gastric type)
- LIPG (lipase G, endothelial type)
- LPL (lipoprotein lipase)
- MGLL (monoglyceride lipase)
- MOGAT1 (monoacylglycerol O-acyltransferase 1)
- MOGAT2 (monoacylglycerol O-acyltransferase 2)
- MOGAT3 (monoacylglycerol O-acyltransferase 3)
- MTTP (microsomal triglyceride transfer protein)
- P4HB (prolyl 4-hydroxylase subunit beta)
- PLB1 (phospholipase B1)
- PNLIP (pancreatic lipase)
- PNLIPRP1 (pancreatic lipase related protein 1)
- PNLIPRP2 (pancreatic lipase related protein 2 (gene/pseudogene))
- PNPLA3 (patatin like domain 3, 1-acylglycerol-3-phosphate O-acyltransferase)
- PNPLA4 (patatin like domain 4, phospholipase and triacylglycerol lipase)
- SLC27A1 (solute carrier family 27 member 1)
